Relations of Homo sapiens OTOF in MSigDB transcription factor motif sets, through Pathway Commons

OTOF has its expression controlled by TCF3; TFAP4.